microRNA set: Cnksr2
Species: Mus musculus
Database: miEAA, miRTarBase mature

microRNAs (6):
mmu-miR-466d-5p, mmu-miR-466l-5p, mmu-miR-19b-3p, mmu-miR-7b-5p, mmu-miR-466k, mmu-miR-466i-5p
